Sox1
Mus musculus, miEAA, miRTarBase mature

microRNAs (5):
mmu-miR-466i-5p, mmu-miR-466k, mmu-miR-466l-5p, mmu-miR-574-5p, mmu-miR-466d-5p
